Organism: Homo sapiens
Source: ChEA3 tissue library, cervix
Content: genes co-expressed with the factor in samples of this tissue

Co-expressed genes (300):
TCF20, HIPK2, TNPO3, AADACL3, BAZ1B, MINDY4, RP11-629O1.3, GABRQ, NOP9, HDAC1P2, RPS20P33, RGP1, LARP1, RP11-692M12.5, RP11-46A10.6, PIGCP1, MED1, WNK1, LRRC38, PEG10, DYRK1A, TMTC2, AC114812.9, RBMS1P1, KRT17P7,
SH3GL1P1, RP11-20I20.1, WFDC12, C1orf146, UBE2CP1, FSTL4, PIP5K1A, BANF1P1, RCVRN, KIF13A, AC005351.1, NUCKS1, RP11-57B24.2, PDE1C, RHBDL3, CHIAP2, TEX38, RP11-8L18.2, AC006987.4, OR7E117P, ST8SIA3, RPS3P2, OCLM, CTD-2017C7.3, RP11-662B19.1,
RP11-174O3.3, AMMECR1LP1, OR6W1P, RP11-831F12.3, DUX4, MROH5, RP11-17P16.2, MYOCD, RP11-9M16.3, PHB1P2, RPEL1, ATP5MC1P6, RP11-81B10.2, MRPL35P1, RP3-348I23.3, SPDYE21, DPRXP3, RP11-382D8.3, SNRPGP3, MTCYBP14, RP11-460B17.1, RPL12P44, GGT8P, CTC-493P15.2, AC002400.1,
RP11-241J12.1, AC013410.1, RLIMP2, RP5-1073F15.1, RPS2P41, ZNF29P, RP11-504G3.4, AIG1P1, RP11-624D20.1, UBE2E1, RP11-927P21.12, CAMK1D, MTATP6P24, MTND4LP9, AC016909.2, NUTM1, RP3-407E4.3, H2AZP4, LRP11, FCF1P7, COX6CP10, AC083862.6, RP3-406A7.5, SPDYE8, RP11-95J11.1,
NUTM2HP, GTF3AP1, SNX18P7, RP11-764I5.1, RP11-457I16.4, GTF2IP9, PRPS1P2, AC023271.1, TPM3P1, SEPTIN7P1, CYCSP11, RP11-95I19.2, AC013410.2, RP11-478C1.8, ATP5MFP6, CBX3P5, KIRREL1, COQ10BP2, GABRB2, IGKV1OR2-108, POGZ, PPIAP30, RP4-814D15.1, COX7A2P1, MIPEPP1,
ZSCAN5DP, SCMH1, RP11-927P21.6, RP11-255A11.4, RAC1P7, COX6B1P5, RP4-612C19.2, CTD-2339M3.1, FABP5P15, SYCP2L, RP11-667M19.5, SERBP1P4, H3P26, RP4-581O6.1, RP11-692E14.1, ALG3P1, RP11-302M6.4, MYL6P2, NBPF2P, AC013286.1, BNIP3P42, AC007312.3, MORF4L1P1, CHODL, PHF5AP1,
LDHAL6FP, RP11-109M19.4, GATAD2B, H1-1, EIF4HP1, MTCO3P2, CTD-2228K2.2, COX5BP2, AC131056.6, ANP32CP, BTF3L4P1, MYBPH, RP11-101O6.2, COX7CP1, RP11-356O22.4, YPEL5P2, KRT8P4, CLDN2, KCNIP3, EIF4BP5, AC079741.2, PLET1, RP11-214K3.5, HOXB9, AGO1,
POTED, MARK3P3, RP11-328C8.2, ATP1B1P1, RP11-731C17.1, BX072566.1, RP11-268I9.1, RP11-1060J15.3, MAP2K4P1, TRAJ30, CTC-830E23.1, RP4-592A1.2, RP13-685P2.7, KIF25, MTND1P36, TNKS2, RP3-425C14.6, TBCAP2, AC010132.11, ANGPTL8, FHIP1A, SELENOV, TTC23L, RP11-572M11.2, INSRR,
FOSL1P1, HNRNPH1P1, ATP6V0CP2, HSFX2, DDI2, RP11-427P5.3, RP11-512F24.1, MFSD1P1, SHMT1P1, RANP9, TMEM72, RP11-556O9.3, PTPN14, RCC2, RP11-82K18.2, OR5BH1P, ANO7, RAP1AP, RPL26P9, HIGD1AP16, AC005033.6, RP11-347C18.4, CTB-2L9.1, PAICSP1, COLEC10,
RPL12P20, RP11-63A23.2, RP11-410C4.2, RPS15AP10, RP11-548K12.12, CHCHD4P3, UBQLN1, RP11-325E14.5, NLRP6, PBX2, AURKC, MRAP2, CTA-313A17.2, VEZF1, RP3-466I7.1, LL0XNC01-131B10.2, GATA1, CLIC6, RP4-758J24.4, AC010878.3, VDAC1P11, RP11-359B20.1, DMRTC1, RP11-240B13.2, DMRTC1B,
CCT7P1, RP4-809F4.1, NANOGP5, PP2D1, AC007256.5, COX6CP13, C22orf23, TMPRSS6, RP11-309L24.6, ADGRG4, SPTLC3, ARR3, CUX1, TNMD, DADB-127H9.10, CTD-2146O16.1, RP11-62J1.3, CAV3, RPL36AP48, DRP2, RP11-243J16.8, MTPN, CTD-3088G3.4, TSHZ2, OR7E155P,
FADS2, RP11-167P22.4, NRBF2P5, SPDYE11, FADS1, NACAD, PHB1P15, RP11-95P9.1, PTPRT, USP48, MARK2P9, RP13-225O21.5, RP3-497J21.1, RP11-589M4.4, RP11-527L4.9, FLACC1, ZNF236, TAF5L, ARL5AP2, STMN4, CHADL, RP11-11N6.1, LVRN, CAB39P1, PHC1P1

Transcription factor: ARHGAP35 (Rho GTPase activating protein 35)
